# WAY-340007

Organism: Homo sapiens
Source: Probes & Drugs

Targets (7):
- FTL (ferritin light chain): biochemical pActivity 4.55
- LMNA (lamin A/C): biochemical pActivity 5.0
- MAPK1 (mitogen-activated protein kinase 1): biochemical pActivity 4.5
- MAPT (microtubule associated protein tau): biochemical pActivity 5.0
- NPC1 (NPC intracellular cholesterol transporter 1): biochemical pActivity 5.25
- RAB9A (RAB9A, member RAS oncogene family): biochemical pActivity 5.4
- SMN1 (survival of motor neuron 1, telomeric): biochemical pActivity 4.56
